LRRK2
Homo sapiens, Harmonizome dataset Kinase Library Serine Threonine Kinome Atlas

leucine-rich repeat kinase 2. This gene is a member of the leucine-rich repeat kinase family and encodes a protein with an ankryin repeat region, a leucine-rich repeat (LRR) domain, a kinase domain, a DFG-like motif, a RAS domain, a GTPase domain, a MLK-like domain, and a WD40 domain. The protein is present largely in the cytoplasm but also associates with the mitochondrial outer membrane. Mutations in this gene have been associated with Parkinson disease-8. [provided by RefSeq, Jul 2008] (NCBI Entrez Gene Database, 120892)

Set type: kinase
Association: substrate-kinase associations from high-thorughput phosphoproteomics data
Measurement: protein phosphorylation by PSPA

Genes (100):
TBC1D3, MICALL1, RNPS1, UTP15, NCF4, TNNI3, KIAA1671, CYP2E1, TOR4A, SACK1H, AKAP12, CABLES1, LRCH2, CACNA1B, TBC1D4, MKI67, TRA2B, IRS4, TRPV6, CCDC85C, CORO1A, CNN1, KMT2B, MSN, EGFR,
FGD3, ILK, PLEKHA4, PRR15, STK26, POLR1G, ARHGAP17, FRK, FRMD4A, MYH9, GPR37, PRKCD, S1PR1, MSX2, PLEK, HRH1, SRSF2, AKAP5, ERBB2, SHC1, RAB44, RDX, TNFRSF1A, PA2G4, ARVCF,
LPAR1, DRD2, CBX3, C16orf78, HNRNPF, PRM2, RB1, DAPK3, MAP3K11, RAP1GAP, NUP93, RASGRP3, KCNN4, PCM1, GSDME, ADAM10, DCAF1, RASA1, EZR, CYTH2, H1-2, NLGN4X, TICRR, DROSHA, MYOD1,
NHERF1, ZNF318, BRAF, MMP14, FOXG1, SCNM1, FXYD1, NUMA1, MYL9, MAP2K1, CHD1L, DGAT1, CGN, LIMK2, MEPCE, CLK2, PRP4K, LIG1, PDCD11, JUP, CTNND1, KCNJ12, PUM2, PUM1, RAPH1
